Organism: Homo sapiens
Source: Human Reference Atlas ASCT+B tables
Organ: allen brain
References: Bakken, Trygve E et al. 2021. “Comparative Cellular Analysis of Motor Cortex in Human, Marmoset and Mouse.” Nature 598 (7879): 111–19. https://doi.org/10.1038/s41586-021-03465-8.; https://doi.org/10.1038/s41586-021-03465-8

Gene markers (3):
- CBLN4 (cerebellin 4 precursor)
- RGS5 (regulator of G protein signaling 5)
- SLC9A9 (solute carrier family 9 member A9)

Cell type: Inh L2 PVALB FRZB, allen brain
Located in: Primary motor cortex
